NR0B2
Homo sapiens, miEAA, miRTarBase mature

microRNAs (3):
- hsa-miR-26b-5p
- hsa-miR-141-3p
- hsa-miR-24-3p
